Gene set: positive regulation of GTPase activity
Species: Homo sapiens
Database: Harmonizome dataset GO Biological Process Annotations 2023
Description: Any process that activates or increases the activity of a GTPase. (Gene Ontology, GO_0043547)
Link: http://amigo.geneontology.org/amigo/term/GO_0043547
Set type: biological process
Association: gene-biological process associations from curated gene annotations
Measurement: association by literature curation

Genes (235):
ARHGAP29, RASGRF2, TBC1D3K, ASAP3, CCL11, FZD10, RALGAPB, SIPA1L1, TBCK, RAP1GAP2, SYDE2, RHOG, TBC1D13, RASGEF1A, TBC1D1, MAPRE2, NF1, CCDC125, CCL25, PICALM, CCL15, TBC1D21, RASGRP3, CCL24, ARHGEF26,
RGS8, SRGAP3, SGSM1, ITGA6, DOCK6, SIPA1, BCAR3, SIPA1L2, CCL7, CCL17, RGS1, SOS1, TIAM2, F2R, EZH2, NGEF, SCRIB, PIN1, AGAP7P, XCL1, SH3BP1, NTF3, ECT2, TBC1D8, EPHA1,
TBC1D3H, MMUT, USP6NL, TBC1D9, PKP4, ITGB1, AGAP2, FERMT2, ZC3H15, C9orf72, NTRK3, TIAM1, SLC27A4, CCL26, GNB5, ARHGAP42, RAPGEF2, SNX13, ARHGAP25, CCL1, TBC1D20, USP17L2, RSU1, CCL22, DOCK7,
TBC1D3C, RAP1GDS1, CCL18, AGAP4, RAPGEF3, PREX2, SIPA1L3, TBC1D10A, TBC1D12, TBC1D2, ARHGAP11B, SOS2, LIMS1, RGP1, FOXJ1, CCL23, S100A10, ABR, APC2, TBC1D10C, TBC1D14, RIC1, RAP1GAP, RALGPS1, TBC1D9B,
ARHGAP24, CCL20, TBC1D22B, ERBB2, AGAP3, PIP5K1A, SNX9, EVI5L, DOCK10, RALBP1, HRAS, RGS16, SNX18, TBC1D5, CCL4L1, PLXNB1, RALGAPA1, CX3CL1, TBC1D7, AGRN, RGS7, TBC1D25, SGSM3, TBC1D8B, SFRP1,
CCL5, ODAM, BCAS3, ARHGAP27, CCL13, RANGAP1, RAPGEF4, TBC1D3B, RTN4R, TGM2, ARHGAP22, TBC1D15, F2RL1, TBC1D17, CORO1C, GARNL3, GRTP1, SYDE1, TBC1D22A, ARAP1, RALGPS2, WDR41, THY1, RGS9, ARHGEF7,
CXCL13, RASGRP2, ADCYAP1, CCL8, GPR65, ADRB1, CCL3L1, NDEL1, RASGRF1, AGAP9, AGAP1, CCL19, MTSS2, EVI5, ARHGEF15, PREX1, ARHGEF19, RGS10, AGAP5, MAP4K4, CDKL5, ARHGAP11A, BCR, DOCK9, GSK3B,
DOCK8, RASGEF1B, LOC102723859, RAPGEF1, SEMA4D, RAP1A, XCL2, TAX1BP3, RGS6, EPHA2, TBC1D4, RACK1, RAB11FIP2, RGL4, TBC1D30, AGAP11, FLCN, GMIP, CCL16, ALS2, AGAP6, ARHGEF16, DVL3, SMCR8, CD40,
TBC1D10B, RASGEF1C, RGL1, RAB3GAP1, WNT11, TBC1D3F, RASGRP1, RALGAPA2, RALGDS, CCL14, RAPGEF6, CCR7, CCL2, CCL21, SGSM2, RGS11, TBC1D16, TBC1D26, TSC1, TBC1D2B, SLC6A2, PRTN3, CAV2, RAPGEF5, CCL4,
LARS1, DOCK11, ARHGAP45, RAPGEFL1, RASGRP4, NTRK1, ARHGEF10, RGL3, CCL3, ARHGEF5
